# 23132-87

Organism: Homo sapiens
Source: Harmonizome dataset COSMIC Cell Line Gene Mutation Profiles
Set type: cell line
Association: gene-cell line associations by mutation of gene in cell line
Measurement: gene mutation by data aggregation

Genes (2508):
TG, RESP18, PSMA7, ZNF169, DNAH8, ARL6IP6, CRACD, BMAL1, ARHGEF10, FSCN1, CHRNB2, SOS1, SYCN, PI4KB, SHROOM3, EMX2, FOSB, SLC36A2, CFH, RIMS3, VPS4A, HOXB3, SPG11, PDGFA, PROX1,
SLFN5, BAK1, DHX58, NTRK2, GALNT6, IGF2R, TRAPPC8, NSUN2, ESR1, ADGRG2, DISC1, MIER2, KLHL36, ZSCAN5DP, CELF6, SLC4A2, SORBS2, LATS2, MXI1, ATP8B2, POFUT1, ITGA7, PDZRN3, ADAM12, LENG1,
PDE4B, DCLK1, CEACAM6, NPBWR1, GABRG3, NAIP, CDH9, TANGO6, LPIN1, MCM9, GAS7, MYH2, ITIH2, MUC19, MARF1, DPYD, KCNH5, PCDHB18P, SETD5, KIF7, SERPINB7, SLC3A1, ZSWIM2, SORBS3, SGK2,
TRIM33, NOTCH1, ADGRB1, KCNA3, OR13F1, SUDS3, GPR135, SETDB1, MXRA5, WDR11, GCM2, PRCC, MUC15, RGPD4, SPPL2A, CNTN3, ZNF516, CASZ1, CNNM4, IK, TIPE1, NCOA6, PDE6C, TUBB1, COL15A1,
PSPC1, CUBN, BSN, ZNF205, TMPRSS2, ZNF44, FZR1, TDRD6, RGR, HSPD1, NGLY1, KCNK3, VPS13C, NDUFA8, LRRN1, SESTD1, KCNS2, KRT12, UGT1A3, NCOA4, SCN4B, CACNA1I, POLQ, CCIN, P4HB,
ANO1, INPP5E, MRS2, SRXN1, ZNF697, IMMP2L, PCDHB2, DISP1, TUBB4B, FBXL7, OR1L1, PUDP, CBS, EIF4G3, TSSK3, INGX, FMO1, ZKSCAN7, DIP2C, UBE4B, ESRP1, ZNF217, PTPRB, EPHA10, IKZF3,
RFC5, ADAD1, ALS2CL, THPO, ZNF543, METTL2A, CIC, WDR54, SLC4A1AP, STK24, MAPK8IP2, FYB1, PLEKHA5, POLR2B, PPARGC1A, TMEM38A, FSCN3, LONRF2, EIF2AK3, QKI, ZKSCAN5, POP1, CNGB1, LRCH3, NUTM2A,
SLC7A10, DIAPH3, AGAP3, SACS, PRG4, TMCO4, CIDEA, DDX60L, BBS12, AHNAK, PRRC2A, NCBP1, TEPSIN, GBX2, KLHL13, PPL, PANX1, EIF3K, CCSAP, NCAM1, TNRC6C, CRYGB, PARP4, LRP6, MMP12,
EPHA7, ARID1A, FCRL2, ERBB4, ZFP36L1, CD36, TGM2, PLCZ1, OPTN, BPIFA1, IMPDH2, HGFAC, DHX9, LOXHD1, OR5T1, CYP4F22, PLEKHM2, KIF21B, CKMT2, ACBD3, DDX56, PFAS, EME1, SPEN, ZNF721,
DHX37, DMXL2, PLCB1, MTOR, EPCAM, FAM131A, NCOR2, LPCAT4, DNAJC17, EXTL3, SLC25A34, NLE1, BICC1, ATP13A3, COL3A1, GNL2, SCN9A, PRICKLE2, CEACAM19, NKTR, TFPI2, FARP1, ZNF692, ATP5F1A, SVIL,
GSTCD, SUN1, COQ7, CFAP52, GEMIN5, NAV2, ZEB2, KLHL42, CCDC106, ANGPTL3, MAP2K7, ELP3, SLU7, P2RY13, WDR91, EXT1, RMND5B, SH3PXD2B, NID1, AGO1, TCHP, ZNF8, MAOB, TOX2, SLC12A1,
INSL6, ZNF292, IGHMBP2, NR2F1, SFXN1, TRIOBP, ADAMTS4, PHACTR4, WLS, TMEM67, HDAC5, ELFN1, HERC1, PSG3, PTPN6, CDYL2, SH2B1, UQCR11, PLEKHF2, KAT6B, HSPG2, RAP2C, LRBA, GALNT12, PLSCR3,
XIRP2, DZIP1, SLC22A2, AP1AR, ITGA8, FAM184B, DDX11, DPF2, TRPM1, HLA-DRB1, SRRT, ANKMY1, YTHDC1, HDC, LRRC7, SORCS1, PSMD4, MROH2A, SLCO1B7, GABRQ, RNF157, HERC2, CHODL, ELMO2, ZNF791,
SNAPC1, TNFRSF4, CMKLR1, PRKD3, ZNF792, SPEF2, TPP2, NUP160, FRMD4B, TRIM2, TPTE, ROCK2, ECE2, CACNA1B, CCDC175, EPN3, BFSP2, FABP1, ACAD11, RALGAPB, ZFP28, OASL, ETV6, SETBP1, SCPEP1,
BECN1, NTRK1, DMD, HOXD11, SNX9, CSMD3, PTPRH, PLEKHA1, TRPM6, PCDHGB7, INHBB, SEMA3G, CNBP, ARHGAP11A, BGN, FNDC5, MIB2, BCKDHB, DNAJC3, SLC2A14, FBN2, KL, TIE1, DEF8, ITGA6,
CSMD2, CHTF18, SEMG1, DDX49, BCORL1, FUT6, PDZD8, BAG3, EEF1E1, ADGRD1, PTPRF, KDM3B, DYSF, FHOD3, TENM2, MMP16, RBPJL, EPHB4, LNPK, ZNF91, PTPRG, TMEM200C, TRAPPC10, B3GNT1, SLC18A3,
LGR5, TTI1, KCNJ3, COL5A1, SLC3A2, SHBG, ARID4A, GON4L, NPHP3, HSD3B7, EVL, USP6NL, TIPARP, RXRA, EXOSC1, ZNF708, UPF3A, EZR, FCHO1, PELO, PFKL, CUL5, CDH22, PSIP1, OR8B12,
MARCHF10, ADAMTS12, CACNA1C, ZCCHC14, ZFYVE26, TSPOAP1, SMARCA4, KLF13, PHF2, FAT1, EBF2, TDH, MVP, ACSL5, ATP4B, ATP9B, SPRED2, AP3M2, IFRD1, GGT7, OR4B1, SP6, STOX2, NUDC, H2BC4,
MSANTD4, HECW2, MUC1, IGSF11, KRTAP13-3, SHROOM1, MOSPD3, TSGA10IP, LMOD3, PABIR1, ATXN7L2, STK32A, BAIAP2L1, TMEM231, THOC1, RIMS1, MRAS, ZNF324B, PCDH9, MCM3AP, FZD5, FNDC1, IRX5, WWOX, AMFR,
NDOR1, IRF3, SHANK1, FOXA1, BOC, ADAMTS20, RAPGEF6, NAF1, MUC12, TNIK, MYRIP, SCRT1, PPARG, ZNF529, SEMA4G, FSD2, TUBA1C, SYNJ2, SEMA3C, EZH2, SPATA6, NHERF2, IFIH1, MMP28, SELENOF,
KIFBP, NCK2, PARPBP, VARS1, ADSS1, TRIM66, FAM149B1, STXBP2, VPS11, IFNW1, SLC20A2, PARP8, ANKK1, FRG1, PHC1P1, MYO1F, PRRX2, C3, SPINK5, PRSS36, FMN2, CPN2, NEDD4, SIDT2, KCNG4,
MSGN1, MT1M, SIK3, RBM14, KBTBD8, ATP2A3, ADRA1D, WASF3, RSBN1L, UBR4, PRPS1L1, EPHA6, PAPSS2, AMBRA1, GPR149, POLG, CISD1, PRX, SEC16A, TOGARAM1, MINAR1, CUL1, LTBP2, CACNA2D3, KIAA1549,
FREM1, NOC3L, CLIC3, PHC1, ARFGEF2, FMO5, APOC3, RGS12, TMEM106B, ALMS1, CTDNEP1, DLGAP5, ZNF835, PEF1, PLCL2, PLA2G4E, SDC1, CACNG8, CD79B, TAF5, TBC1D30, POU2F1, HAND2, SNW1, NDUFA10,
ZNF335, CCAR2, VCX2, ATP13A1, NEURL4, PSME4, ABCC3, PMP22, KIFC1, LRP1, PLPPR1, TCF3, TRPC6, MUC2, LRP5, MAN2A2, NFKB1, OR7A10, SAMD9L, CAST, LRP12, LDB1, GRIN2B, CCDC73, USH1C,
YME1L1, SCLT1, UBN1, ADGRV1, RAB36, RYR2, FRMPD3, GPR15, DPYSL5, OR2M3, MFHAS1, PHC3, ADORA3, NCAPH, ZNF793, DENND1A, KNL1, VCAN, PYGB, SCARB1, TRPC3, LRIT2, THOP1, THSD7B, CILP,
COL4A4, SYPL2, LONP1, ATRN, METTL17, SNX13, CD200R1, AKAP11, CD38, NEB, PDZD2, KLHL22, NOL9, TEX10, PLEKHG4, PAX2, TECTA, ATG9B, TANC1, PIGO, CYP4B1, RBM23, SEC23IP, TM4SF4, CNTRL,
EPB41L2, DTHD1, ZFAT, SLITRK5, SLFN12, MYLK, CEP70, DMAC2, OR1E1, NOL11, TMEM50A, KCNF1, PTX4, ADD3, MBD1, DOCK9, WASHC5, TBC1D8, PDE10A, SGSM2, FBN1, ACTR5, RHOG, CYLC1, ARMC3,
VWA5A, MAP3K12, DAG1, NRP2, ZNF778, SAMD1, EGR1, TNK1, DAZAP1, TMEM14A, TRAK1, KRT17, PHF10, KDR, AGFG2, AKAP9, FZD8, DUSP21, KLHL40, DAZAP2, LRRC43, TTC29, MAMDC4, RNF103, MC4R,
C1D, ZDHHC12, ADAMTSL2, ADCY3, TMEM132D, KCNN3, ANGPTL6, BTBD7, RAG2, ARHGAP5, MEP1A, RSPH10B, UNC13B, POTEJ, KCNT1, OR51G1, SUCLG2, SLCO6A1, CLIP4, XPOT, LIPE, MARCKSL1, CLUL1, ARRDC1, FZD6,
COBL, OMD, CHPT1, ZNF845, HDAC4, FHIP1B, HIVEP3, VPS13B, VSX1, ICE1, A2M, RIPK2, EXOC1, ERC2, DISP3, PTPRO, KIAA0319, ZNF536, ABI3BP, EFL1, SRCAP, ZBTB35, DYNLL1, USP20, ZNF616,
ZNF608, CCDC142, LIG4, LDOC1, KCNK15, CACNA1G, NLN, KNTC1, DELE1, WBP4, SCRIB, CSF3R, HIF1A, ZNF729, JAG2, FHOD1, ALOX15B, ARID1B, PIK3CD, ZNF592, RNF169, CECR2, AUTS2, GAGE2D, MYT1L,
TMC2, DHX16, ATP6V0A1, RIOX2, TAAR2, EFEMP2, FAR2, CCT3, JPH4, PEX26, KCNJ10, MEIS2, ATF6, DROSHA, QSER1, SCO1, CETN3, NT5E, FAM47A, GNAZ, NXF5, LRRC49, MAS1, CTCF, GFOD1,
IGSF9, TSPO, ADH1B, CRIPAK, MYO7B, ZNF682, MAP3K6, SLITRK6, GJB7, IFNE, PARP1, SEPTIN7, NEXN, ZFP82, PCLO, RPS6KA4, DSEL, RARRES2, VILL, PLK3, ARAP1, RWDD2A, PPP1CA, PCDH8, CXCL16,
DUSP4, MYLK3, CDC25A, PTPN18, VSNL1, VIT, NIF3L1, HPS1, BHLHE22, OR4A16, B4GALT2, RERE, TNFRSF10D, STAC, CNTNAP2, PREP, HSPB2, SLFN13, POF1B, XYLT2, SKP2, MANEAL, ABCC9, MTG2, MYCN,
AGAP2, RAPH1, GOLGB1, NPAT, RHPN2, PPM1N, DNAH3, SNPH, KYAT3, TCF12, TBX21, IMP4, ADAM21, ALDH1A3, SLC23A2, ATP2B2, RAD17, ZNF365, MNDA, CCDC141, GPR158, CDC25C, LRP4, USP43, COL17A1,
PAPSS1, ETFBKMT, PHKA2, MAST4, EVC2, SLC6A5, PKHD1L1, ATAD2, MROH1, ITPKC, ZHX2, TSC1, DLK1, SLC2A10, FOXD4, JCAD, TBX22, FSTL5, MICALL1, SWT1, GNPTG, ABCA3, PENK, ATG9A, MATN2,
LY6G6F, SLAMF8, RAPGEF3, ZFAND3, SRGAP1, TIMELESS, PTH1R, TNFRSF11B, VN1R2, SULT1A2, CFB, KRTAP19-6, EPN1, ACACB, ITIH6, EHBP1L1, POLR3D, YWHAB, CCDC24, PTPMT1, TNKS, RUFY1, MYO19, LRRIQ1, KHK,
FANCD2, PCDHA11, FN1, CNTN4, RICTOR, ZBTB7C, CD7, STK35, LUC7L, HDAC7, SEC14L6, ZNF568, IRF8, SREBF2, ZNF594, BICDL1, NAV3, MSLN, ACSS3, KIF2A, LAMA5, ADGRB2, OR9G4, ENPP1, MAP2K3,
FRMD5, NPIPB15, ZNF215, TOP1MT, CCNF, PRSS45P, KCNQ2, TLL1, FAM20B, DAAM2, ROBO2, EML5, PMPCA, TGM6, OPN1SW, DDC, IARS2, POLN, FERD3L, PRC1, FNIP2, TESK2, AVIL, ITPR1, TEX9,
HAUS5, DIP2A, ICA1, PPARGC1B, IQCN, PTGER2, ACTG2, WDR55, PTCH1, MAP4K2, AP1S1, FCRL3, HINT3, FBXO48, ANKRD7, BCAT2, PCDHA1, JAK3, PPP2R2B, KCNJ4, HELQ, WDR7, FCHO2, SPSB2, UVSSA,
CASP14, ZNF831, TYW2, PKP2, VCX3A, SLC16A10, DHRS2, ZBP1, KTI12, AKAP12, PLEKHO2, BATF3, FCGBP, ZNF83, ZNF141, CLCN3, EWSR1, ZNF358, CCNK, KCNK4, NBAS, SPR, DIP2B, PCDHB11, MYOF,
DSE, EPHB2, GLG1, EPS8, SMAD2, CDK14, GLI2, YTHDF1, DNAH7, GRIN2C, FHDC1, BRD4, CHL1, CELA2A, PREX1, MACROH2A1, ZNF528, PELP1, FNIP1, PKD1L3, CSMD1, NAA30, AHNAK2, ZNFX1, TMC7,
SIRPB2, IRAG1, CYP27C1, NEK10, IL37, NHSL2, BEND3, COL20A1, RAPGEF5, SCN1A, ZNF100, EIF5B, PLEKHF1, CAMKK2, SLC44A2, PRODH2, JPH3, PHF20L1, JMJD8, PIK3R2, CCDC136, TSPAN32, RCOR1, NKAPL, KCNN4,
ZNF398, GLYR1, PCSK5, MTMR12, APP, CHEK2, RAB5C, HOOK1, ENOSF1, PDCD4, ZFP69, CEP152, CSNK1A1L, MGAM, BLTP3B, PTPRM, SPHK1, FLG, VLDLR, SPOCK2, CLCNKB, CFTR, FBXO25, CKS1B, DSCAML1,
RHOBTB1, PJVK, ABCC6, RSF1, TMEM234, NID2, SFMBT1, LDHC, PC, CDH5, KCNB2, AFF2, HELZ, GLUL, IFT172, PCDHGB6, GET4, KANK4, DENND1C, OSCP1, THSD4, PLIN3, TSPAN4, NPAS2, DENND6B,
FIBIN, NBPF10, RASGEF1A, ENAM, F5, TRMT1L, KLHL29, UNC80, ILF3, ERC1, RTN4R, AOC3, SFRP4, SHKBP1, PRDM6, OR7G2, HIVEP2, PCDHB1, ZNF274, SPTA1, ZNF496, ZNF48, SH3GL2, STAG3, SIX4,
CORO6, ZNF625, WRN, PIEZO2, ELL, MAN2B1, FGF22, ZSCAN20, MBD6, DOCK3, OBSCN, OCM, GFM2, MPEG1, CTBP1, PCDHA9, EMILIN1, ANKRD36C, BCL9L, IKBKG, NWD2, MTDH, NWD1, SERINC4, CDK8,
NUTM2D, RRAD, NELFCD, THAP1, ZNF446, MBD5, PLPP5, SMC6, PCDHB8, SENP6, DNAH11, ATXN7L1, JAG1, GMPR, DCSTAMP, LAMA1, SIAE, DHX36, ALDH9A1, PMFBP1, SYTL1, NOMO2, FNDC9, MBOAT2, DKK1,
GPT, MGA, NOXA1, LRRC10, IRX3, MKS1, HYDIN, GFPT1, CHD3, PIK3C2B, NRXN1, SLC9C2, FLNB, KIF20A, PITPNM3, TTN, IGSF8, BRWD3, DHX57, PLXNA3, CDC7, CHDH, PARVG, CRYBG3, MAPK15,
PLCXD2, CYB561D2, HLA-G, SGMS2, LARP1, ZNF20, MAN2C1, CCNB1, STAB1, PLCD3, WDFY4, MIDN, PPM1B, STAB2, MARCKS, TCFL5, SIX1, LSM4, G6PC1, SLC4A11, DDN, BEX1, CD22, PPP2R2C, WNT1,
UNC5A, KRTAP1-1, ARID5B, TNS3, SELENBP1, TRIM35, PACC1, MDGA2, NUP214, TEC, ZFHX4, LRRN3, ZBTB20, ITM2A, PNPLA6, SPDYE1, BTLA, GALNT16, INTS1, FAM151A, ZMYM4, PAX8, SELE, FILIP1L, NCKAP1,
VWDE, XYLB, ZNF143, KCTD3, DYNC2H1, DNAH2, MKRN2, HTR1B, PBX2, EFS, APOL3, ZBTB46, CENPQ, EID2, LILRA5, ZNF480, IFRD2, OPA3, FZD1, PCF11, AGAP1, COL5A2, GGCX, SPTAN1, RAMAC,
TRAF3, TRIM41, UHRF2, AFG2A, VOPP1, SOCS5, MCM5, RBM27, MT1E, ZIM3, GP5, TRPM2, BRPF1, PROM1, GRM8, LGR4, UAP1L1, SHANK2, PRPF38B, RTL4, POU3F2, WNK2, SLITRK1, PGLYRP2, NR5A2,
IL27RA, ZNF284, TBC1D1, SPECC1, FMN1, AKT1, SMG7, NSD3, OR52N5, N4BP2, OXGR1, SLC22A12, CLDN5, KRT24, VPS52, EXOSC9, TMEM139, YTHDC2, FER1L6, FLI1, TFEC, OPRM1, ACKR3, CLOCK, SALL1,
AP1M1, BMS1, NVL, HAS2, CDK5R2, PTGS1, NEBL, DIDO1, LYPD4, FREM3, PCDHGA8, DVL3, GGNBP2, DPAGT1, CRYBB3, PLA1A, HDAC2, SACK1D, CAMSAP1, MYO5B, ARHGAP45, PRND, DAB2IP, KLB, FLNC,
NUDCD1, CHSY3, SLC38A8, PCNT, SCN5A, ANKRD30B, XYLT1, DST, EPN2, ISLR, ZMAT1, MLST8, PLG, CDKN1A, PLXNA1, ZNF326, CASD1, OXA1L, CLEC4F, FPR3, ACSM4, PPFIA4, NAALADL2, SASS6, WRAP73,
ZEB1, LGALS3BP, ZNF512B, PKP1, TSSK1B, RORA, TRAPPC9, RPL14, FHAD1, PARD3, MASTL, KIF21A, WDR82, KLKB1, ZNF45, PDPR, VPS41, BEND7, B4GALT3, ATP8B3, MED12L, NOTCH2, CARD9, ATP2A2, TRPS1,
XPO7, KCNK2, COL27A1, VEGFC, TXNDC2, EPHA1, PCDH17, RFX1, P4HA1, CNOT12, SPOPL, FOXN2, WASHC4, AP3D1, OTX1, CSNK1E, SLC25A22, CTAGE4, CHD6, EXD3, TNNI2, EPRS1, KMT2C, CDKAL1, SDCCAG8,
RPL9, SSTR4, RPF1, TEKT4, DNAH17, KCNK12, ADM, ADNP2, KRABD1, OSGEPL1, HSD17B4, SETD4, SLC9A1, SBK1, ZBTB49, EFHD1, C9, AKNA, GALNT13, MEPCE, LRRC63, SPECC1L, PPP1R8, ANKH, STRIP2,
ZNF711, DYNC1H1, CPA4, NCAPG, NFATC2, GATA2, LRP1B, DUSP29, ZNF154, TTLL4, CDH1, HOXD10, SELENON, CIITA, RBM28, MMP19, FZD2, CWF19L1, IZUMO2, UBN2, MAPK12, PNMA1, CERT1, MMP17, WHRN,
MAN2A1, IDO2, ADGRG5, OBSL1, PHF11, PLXNB2, ST6GALNAC6, VWCE, DYNLT1, NAA16, ZNF462, ERAP1, WFIKKN2, SYNM, PML, PHLDB2, CLASP2, KMT2D, SEL1L, SLC27A4, BICRAL, AXIN2, CDC42BPB, PLPP7, AOX1,
QRSL1, MAFB, NLK, ZNF468, ARHGEF11, NEK3, RAD51AP1, MMP8, FNBP4, CDCA7L, TEAD2, IL4R, TAF2, PANX2, ACSM1, AGPAT5, TRRAP, F2, HAGH, PER2, KIRREL2, SPDEF, TP53RK, AP2B1, H6PD,
TRPC5, LCA5L, CAND2, ENO3, PKDREJ, KIF14, ALDH18A1, ELL2, NUP37, PCYOX1L, ZMYM1, ZNF160, GRHL3, RAB33A, CHERP, FAT3, ZFHX3, SLC49A3, ZNF257, GGT1, IBTK, LRRC66, PPP6R3, PLB1, ZNF664,
HNF1B, DDX21, HTR3A, ELOA, ADH7, ATXN2L, ATP8B4, USP2, ELAVL4, KIAA1671, CAMTA1, KPNA7, ZNF382, ADA2, HCAR1, DCPS, MSTO1, ARHGEF17, MOGAT2, HMGXB3, NSDHL, CCND2, TENM4, TIAM1, CELSR3,
GLOD4, APOB, SUCLA2, SLF2, LSM14B, SF3B4, MYBBP1A, RNF213, DOCK10, GRAMD1C, ZBED4, MUSK, KAT6A, SGO2, HEATR1, ADAMTSL4, CNOT4, ABCC11, IL10RA, TRIM58, PRDM13, EDEM3, WDR25, ZDHHC6, CTSA,
FCGR2A, IGF2BP1, KLHL9, RBFOX1, ZNF652, FAT4, TRIM17, VRTN, NSMAF, KCNH1, ADAM28, TBX5, ITGA11, DLEC1, MYT1, DDX3Y, ARHGAP12, BICD2, DMXL1, TRPM3, ZNF564, CMYA5, ZNF366, ZC3H14, CAD,
ZFTRAF1, MAST2, MFAP3L, LNX2, XKR6, DNAJB5, MITD1, ANP32A, EVPL, TPH2, HPCAL1, MYO9B, KCNG2, TAF1L, CSN3, OR4C46, GZMB, MON1B, BRAT1, FAM135B, PGBD3, FMO6P, ZNF821, PPP6R1, FARP2,
ZNF576, ZNF562, RANBP2, FAM9A, AXDND1, XPNPEP3, APOA5, HELZ2, RPGRIP1, NIPBL, NIN, PLEC, ST7L, RTL9, TP53BP1, ZNF695, CCDC39, ISM1, COL14A1, U2SURP, FBXL6, DPY19L2, PLAGL2, PPP1R26, TOX4,
DOCK2, FXR2, EIF3L, ADGRG4, GPATCH2L, PPWD1, RP1, H3-5, FRRS1, PRKG2, CEP290, NCK1, GOLGA8IP, BAAT, RTP1, TLE3, OXR1, CANT1, GRAMD2A, DTX3L, ISG20, UBA6, CMPK1, RBM5, ELF1,
ACAP3, HNRNPU, SNX25, CA7, OAZ3, NELL1, SLC39A10, CEP135, KLHL26, ABCA8, ATF7, HINFP, FTMT, JAGN1, RPL22, EXTL2, KCNT2, OSGEP, SEMA3D, RFTN1, MAP3K19, OPALIN, TIMMDC1, CDH13, ZCWPW2,
ZNF106, AWAT2, DOCK6, COL11A1, KLHL5, ANKRD62, PMS1, ZNF641, PRAMEF4, CCSER2, ZRSR2P1, NBEA, PCDHB6, TNKS2, KRTAP10-4, MAPK11, RHBG, PDC, TSPAN14, SETD1B, MYCT1, MTHFD1L, CARMIL2, HTR2A, CHRNA4,
GPR142, CELSR1, ACVR1B, SLC39A13, PYCR3, ZNF208, HJV, DGKH, VPS13D, HERC4, MCM7, SCD, LRRC17, ZNF773, CUX1, STRN4, DCTN4, NAT10, DPP9, LAMA3, LAT, IL17RA, RGS6, PPFIA1, ARHGEF3,
PCDHB16, TSHZ2, CLDN12, ERCC5, POLR3B, STYXL2, NGFR, RGS22, ZNF507, MYBL1, NFKBIZ, SPTLC3, VPS37A, PLEKHM1, PCDHB12, ADARB1, RNF17, NIPA1, CFAP65, ATG2A, NUFIP2, ACVR2B, FOXD2, RXFP2, BRPF3,
ARHGAP39, ASPM, DNAH1, ZC3H4, BMP10, BTG1, CFAP251, TUSC3, FEM1A, MYH7, RRBP1, PRKCH, H2AC14, STK31, CAPN11, PDE4A, NKX6-3, ETV2, ZDHHC17, CCDC38, KRT13, CASKIN2, PPP1R16B, FAM180B, TULP4,
KIT, GRIN2A, ERMP1, MYORG, ZFR, NAB2, IQGAP3, ZNG1A, OR2S2, SERPINA3, SLC24A5, TSNARE1, TLK2, BLTP1, CCNE2, MFSD6, FOXC2, SYNE1, TAS2R60, SLC52A2, MAP1S, EYA4, CDH2, ZNF423, OR10K2,
ST3GAL1, KIF17, MCM4, ENPP3, SHMT2, ZNF557, FAM50B, PCDHGA10, MYPN, ALOX5, ADAMTSL1, USP34, USP4, PSD, TICAM2, CGN, UBE2O, NDRG1, EFNB3, TMEM11, HNRNPUL1, NBEAL2, CACNA1E, BORCS5, MICU2,
PMEPA1, CNPY2, HSP90AB1, AMOTL2, JSRP1, C8B, ADAMTS18, CAMK2A, STAT5A, PHYKPL, KCTD21, NISCH, CDK5RAP1, CDK3, DCUN1D4, HTT, PRDM1, OR2M2, RAI1, ADAMTS13, SLIT3, PCDHGB4, USP32, COL4A5, TMEM131L,
COL4A1, NPHS2, GUCY1B1, ZNF629, PROZ, INO80, OR4K17, MAST1, ZNF132, PLIN4, PPP1R3C, NOL4, GSDME, ESRRB, RSPH6A, CACNG3, PIP4P2, TAFA1, HIP1R, LRP2, BSG, NRROS, DGKE, RNF43, PIAS2,
FHIP2A, KCNQ5, WWC2, GCC2, GC, MICAL2, ABCE1, FAM120B, DQX1, RPRM, COL12A1, EIF4G1, CNTN1, ODAD1, ARFGAP1, CEP112, TERF1, TUBGCP4, LTBR, SLC10A5, FBXO33, GRIN2D, LAMB2, MMS19, COL5A3,
ENPEP, TMTC2, TRPC7, ABCC8, MYH3, LUZP2, PCDHGA7, ALDH1A2, EPPK1, COL24A1, RNF139, NPC1L1, ZNF704, ZNF513, ODAM, FBXL2, AGO3, SZT2, P2RX5, B3GNT9, LINGO4, OR5I1, SMAD3, EXOC2, DLL3,
BNIPL, ADNP, SETD2, MSX2, FAM184A, ERBB3, PCDHGA6, TET3, AMPD3, FNDC3A, ZNF766, NOC4L, ZNF41, HMGCS2, MAP10, ALPK2, ATG7, SESN1, SLCO1B3, CHPF2, LAS1L, CLCA4, SCN4A, BOD1L1, TOMM34,
LRRN4, ZACN, MEGF8, LZIC, TRIM3, COL4A2, GPR156, PHETA1, KRT75, ABCB5, ACTR10, PCDHB15, PCOLCE, HTRA3, MPHOSPH9, GNE, DCDC2C, IL1RAPL2, BRICD5, TNR, FOCAD, A2ML1, AP3B1, HTR6, FRMD4A,
TBX2, GAREM1, SAFB2, GRK2, BDP1, SLC17A6, FBXL5, SLC9D1, SETD1A, ST6GALNAC1, RIPK4, OR5K2, BNC2, GTF3C6, PCM1, SVEP1, FGFR2, ROBO1, KMT2A, SIGLEC1, MYBPC1, TAS2R10, RASGRP4, MX1, CFAP43,
H1-2, MTUS2, DUS1L, RAE1, KITLG, MFAP5, ZNF232, ANKRD27, FBXO22, TTC17, ADPRS, LMCD1, CNTNAP3B, RREB1, LRRIQ3, TXLNB, ITGB4, WAPL, ACE, DDX10, TCEANC2, PHRF1, PITPNM1, ZNF439, CIT,
GALNT8, PTPN13, COX18, BTF3L4, EFCAB6, DCST2, IL11RA, RYR1, AMY2B, ERCC6L2, MIIP, CYP2E1, TAAR5, FIS1, HK2, AVPR1B, IL4I1, KY, RIMS2, JAK1, DES, PCDH10, NPPB, PDAP1, GARNL3,
COASY, DDX46, NOX4, ZNF66, NOTUM, RAP1GDS1, DET1, FAM111A, FSIP1, ACSL1, PON3, DRC7, NLRX1, PCDHGC3, CNTNAP4, IGSF10, PABPC5, ITGB1, SHE, DPEP1, SH3TC1, NME7, CRCT1, TLN1, SH3PXD2A,
CEP170, ARID2, NCOR1, NKX1-1, ADGRA1, PHC2, F7, RNASE13, PCDH7, DLG2, VEPH1, STK11IP, ANKLE1, LRG1, TRPC4, ATP12A, CAMKV, LMF1, SLC25A40, GIMAP2, UGT8, ATP11A, CACNA1H, CD8B, CD93,
SNX1, EBF1, PNPLA1, POC1A, KAT5, ZNF331, HOXD12, UGDH, PCNX2, DHRS13, CDC73, GALNT5, VAC14, ACKR1, FRAS1, SYNJ1, OR8U1, ROCK1, CA5A, DOCK7, APPL1, RBPMS, ZNF347, TGM3, POU5F1B,
TDRD12, GLUD2, EGFLAM, CAPNS1, CCDC138, CTU1, DZIP3, RNPEP, LONRF1, AXIN1, TERT, GLIS3, FKBP8, PAPOLA, DPF3, ADCK5, ODF2, RBM4B, TRMT44, HNRNPK, DGKD, RGL1, B3GAT2, DCHS1, ACO2,
RIPOR1, IKZF5, MYO18B, ITIH5, ATG2B, TRIML2, FXR1, CDH23, DHX8, ADGRG1, OSBPL10, PTPRU, PXDN, OTOGL, OPCML, SOCS6, OPN3, RECQL, SLC35A4, USP45, BRF1, SUGP2, CUL7, NHLH1, ZNF598,
EXOSC2, MYH11, CAPN7, PHF20, ENTPD5, POTEC, PLXNA4, MUC16, FAM78A, BIRC6, ITGA3, CCNA1, MYH7B, FCSK, FILIP1, CD101, SH2D7, SACK1F, SOX9, NLRP8, ZNF519, SLC29A4, ATOH7, RFX5, CTNNA2,
SOX14, NCR3LG1, ICAM2, MIA2, ABCB10, PHETA2, CLMN, HAUS8, HM13, HECA, TRIM56, CKAP5, LIMK2, OCA2, CNMD, LRPPRC, KIRREL1, TOP3A, FGD6, FIBP, TRMT10C, USP15, KDM4B, MAGEE2, ASB2,
ARHGEF15, KLF1, INPP4A, MID2, ACSL3, ZIC1, PLCG2, PTPN11, MRPS31, ZFYVE1, PCDHA6, LDB3, AP2A1, ZNF385B, ZNF99, TDRD1, DNAH12, WFS1, MYBPH, TUBD1, SLIT2, TECPR1, HBG1, PRRC2C, GRIP1,
GML, MPZL1, SEPTIN1, CLDN9, GPATCH4, CORIN, HCN2, RNF39, HAVCR2, NAPRT, ASB8, ZCCHC4, ACSS2, HMMR, LGI2, OXTR, CCDC144BP, GPR4, KCNQ3, HIRA, ZNF296, DDX54, AFF3, LARS2, LRP10,
GLI1, RPL24, CFHR5, NDC80, COPS9, DOP1B, FNTA, ADAM18, CTCFL, OR2AE1, TAFA2, GCNT2, HOMEZ, EMID1, PIAS1, STAG2, HEATR5B, SACK1C, PIGG, DNMT3B, ROS1, ESM1, NOBOX, ENTPD3, RALGAPA2,
OR6K3, CYP26B1, FLNA, DNAH14, KNDC1, KDM4C, SNRK, KANK1, REG1B, SEC14L1, FLAD1, CCDC144A, CASP4, GTF3C1, NFATC1, SPACA3, SCN3A, GBA1, MYH14, PAK4, PAXIP1, KRTAP5-1, FSCN2, STK11, DHX40,
ADCY2, SERGEF, NDUFS6, MUC4, EFR3B, ELN, CREB3L2, MSH2, PDE4DIP, COL7A1, ZNF518A, SLC4A5, SLC12A8, C4BPA, TINAGL1, UBASH3A, KDSR, SORD, RPH3A, PTK7, CCDC88A, DTNA, ARL9, CDK5RAP3, RTTN,
DENND3, ZBTB16, NTMT2, TUT7, TSPAN7, LRRK2, NPHP4, SELP, CDHR1, FANCE, P3H3, EEPD1, ATP6AP1L, SMARCA2, CCDC80, MNT, FHL3, CCKAR, SPG21, STIM2, TRHDE, DAPK2, ZNF839, RASGRP2, TOP3B,
SLC12A7, MEF2D, SLC49A4, SLC5A3, TMEM190, ZP4, ANPEP, FOXB1, CKS2, PKHD1, MRPS10, NBEAL1, SOX1, MAP1B, MORF4L1, CAPRIN2, EXO1, DAP3, KCTD2, TMT1B, PARP14, PEX6, CDHR5, IRS1, ZFPM2,
ARHGAP30, STARD13, ABLIM1, LTK, SEMA6B, BOLL, GEN1, N4BP3, PNMA8B, TMEM108, SEC16B, MRE11, ZBTB9, MYO3B, PEAK1, TLE4, PM20D1, EML4, CNOT2, ANKFN1, ADAMTS14, ENPP5, CHST15, TAOK2, SEC22C,
ZER1, GATAD1, NSA2, FBXO34, GSTM2, ATF4, DCP1A, FFAR3
